Set: Obsessive-Compulsive Disorder
Species: Homo sapiens
Database: Enrichr library DisGeNET
Set type: genes associated with a disease
Resource: https://www.disgenet.org

Genes (113):
- ABO (ABO, alpha 1-3-N-acetylgalactosaminyltransferase and alpha 1-3-galactosyltransferase)
- ADNP (activity dependent neuroprotector homeobox)
- AFF2 (ALF transcription elongation factor 2)
- AQP6 (aquaporin 6)
- BAZ1B (bromodomain adjacent to zinc finger domain 1B)
- BDNF (brain derived neurotrophic factor)
- BTBD9 (BTB domain containing 9)
- C9orf72 (C9orf72-SMCR8 complex subunit)
- CACNA1C (calcium voltage-gated channel subunit alpha1 C)
- CCKBR (cholecystokinin B receptor)
- CDH17 (cadherin 17)
- CDH2 (cadherin 2)
- CDH9 (cadherin 9)
- CHD7 (chromodomain helicase DNA binding protein 7)
- CLIP2 (CAP-Gly domain containing linker protein 2)
- CNTNAP2 (contactin associated protein 2)
- COASY (Coenzyme A synthase)
- COMT (catechol-O-methyltransferase)
- CSF2 (colony stimulating factor 2)
- CYP2C19 (cytochrome P450 family 2 subfamily C member 19)
- CYP2D6 (cytochrome P450 family 2 subfamily D member 6 (gene/pseudogene))
- DLG4 (discs large MAGUK scaffold protein 4)
- DLGAP3 (DLG associated protein 3)
- DNASE1L3 (deoxyribonuclease 1L3)
- DNM3 (dynamin 3)
- DRD2 (dopamine receptor D2)
- DRD3 (dopamine receptor D3)
- DRD4 (dopamine receptor D4)
- EHMT1 (euchromatic histone lysine methyltransferase 1)
- ELN (elastin)
- ESR1 (estrogen receptor 1)
- ESR2 (estrogen receptor 2)
- FMR1 (fragile X messenger ribonucleoprotein 1)
- GABBR1 (gamma-aminobutyric acid type B receptor subunit 1)
- GAD2 (glutamate decarboxylase 2)
- GJB2 (gap junction protein beta 2)
- GRIA3 (glutamate ionotropic receptor AMPA type subunit 3)
- GRIK2 (glutamate ionotropic receptor kainate type subunit 2)
- GRIN2B (glutamate ionotropic receptor NMDA type subunit 2B)
- GTF2I (general transcription factor IIi)
- GTF2IRD1 (GTF2I repeat domain containing 1)
- GTS (Gilles de la Tourette syndrome)
- HDAC8 (histone deacetylase 8)
- HNRNPH2 (heterogeneous nuclear ribonucleoprotein H2)
- HOXB8 (homeobox B8)
- HTR1B (5-hydroxytryptamine receptor 1B)
- HTR1D (5-hydroxytryptamine receptor 1D)
- HTR2A (5-hydroxytryptamine receptor 2A)
- HTR3A (5-hydroxytryptamine receptor 3A)
- HTR3C (5-hydroxytryptamine receptor 3C)
- HTR3D (5-hydroxytryptamine receptor 3D)
- HTR3E (5-hydroxytryptamine receptor 3E)
- HTT (huntingtin)
- ITK (IL2 inducible T cell kinase)
- KCTD17 (potassium channel tetramerization domain containing 17)
- KIF22 (kinesin family member 22)
- KMT2A (lysine methyltransferase 2A)
- LAMC2 (laminin subunit gamma 2)
- LCT (lactase)
- LIMK1 (LIM domain kinase 1)
- LINC02395 (long independently transcribed non-coding RNA 2395)
- MAOA (monoamine oxidase A)
- MECP2 (methyl-CpG binding protein 2)
- MED12 (mediator complex subunit 12)
- MEIS2 (Meis homeobox 2)
- MIR485 (microRNA 485)
- MOG (myelin oligodendrocyte glycoprotein)
- NIPBL (NIPBL cohesin loading factor)
- NPS (neuropeptide S)
- NPSR1 (neuropeptide S receptor 1)
- NTF3 (neurotrophin 3)
- NTRK2 (neurotrophic receptor tyrosine kinase 2)
- NTRK3 (neurotrophic receptor tyrosine kinase 3)
- OCRL (OCRL inositol polyphosphate-5-phosphatase)
- OLIG1 (oligodendrocyte transcription factor 1)
- OLIG2 (oligodendrocyte transcription factor 2)
- OMD (osteomodulin)
- OPRM1 (opioid receptor mu 1)
- OR2AG1 (olfactory receptor family 2 subfamily AG member 1)
- OXTR (oxytocin receptor)
- PAH (phenylalanine hydroxylase)
- PBX1 (PBX homeobox 1)
- PGC (progastricsin)
- PHOBS (Phobia, specific)
- POU1F1 (POU class 1 homeobox 1)
- PPIG (peptidylprolyl isomerase G)
- PPM1D (protein phosphatase, Mg2+/Mn2+ dependent 1D)
- RAD21 (RAD21 cohesin complex component)
- RFC2 (replication factor C subunit 2)
- RYR3 (ryanodine receptor 3)
- SEMA3E (semaphorin 3E)
- SETD5 (SET domain containing 5)
- SGCE (sarcoglycan epsilon)
- SHANK3 (SH3 and multiple ankyrin repeat domains 3)
- SLC1A1 (solute carrier family 1 member 1)
- SLC22A3 (solute carrier family 22 member 3)
- SLC6A3 (solute carrier family 6 member 3)
- SLC6A4 (solute carrier family 6 member 4)
- SLITRK1 (SLIT and NTRK like family member 1)
- SLITRK5 (SLIT and NTRK like family member 5)
- SMC1A (structural maintenance of chromosomes 1A)
- SMC3 (structural maintenance of chromosomes 3)
- TBL2 (transducin beta like 2)
- THAS (thoracoabdominal syndrome)
- TNF (tumor necrosis factor)
- TOR1A (torsin family 1 member A)
- TPH2 (tryptophan hydroxylase 2)
- TRIO (trio Rho guanine nucleotide exchange factor)
- TSPO (translocator protein)
- TTC19 (tetratricopeptide repeat domain 19)
- UBE3A (ubiquitin protein ligase E3A)
- UCP2 (uncoupling protein 2)
- XK (X-linked Kx blood group antigen, Kell and VPS13A binding protein)
